Set: Monkeypox virus Zaire-96-I-16 Hypothetical protein (gene: G5R)
Species: Homo sapiens
Database: Enrichr library Virus-Host PPI P-HIPSTer 2020
Set type: human proteins that interact, or are predicted to interact, with a virus or viral protein
Resource: http://phipster.org/

Genes (18):
ESR1, CDK2, YWHAE, STAT3, PCNA, YWHAH, YWHAZ, SFN, YWHAG, TERF1, SRC, YWHAB, BRCA1, STAT1, TERF2, YWHAQ, ATM, CTNNB1
